Transcription factor: ZNF320 (zinc finger protein 320)
Species: Homo sapiens
Database: ChEA3 tissue library, colon
Content: genes co-expressed with the factor in samples of this tissue

Co-expressed genes (300):
GTF2IRD2, MPV17L, ZNF506, GABPB2, ZNF587, ZNF605, CATSPER2, MAPKAPK5, ZNF527, ZNF675, ZFP14, ZNF8, ZNF891, ZNF26, KIAA1328, ACOT11, ZNF774, PDE6A, RPS6KA5, PLEKHA5, ADAMTSL3, ZNF383, CCDC125, LRIG2, YIPF4,
ZNF765, ZNF850, ZNF347, HELB, TMEM192, FRK, DMAC2L, ATXN3, TMEM212, SSTR2, GK5, ZNF814, HTN3, GPR82, TRMT9B, FTO, FAM228B, ZNF562, RP11-307A17.2, ZNF793, RPP14, WDPCP, SCAND2P, SLC35E3, TRIM56,
LRCH3, FBXL20, ZSCAN30, NEDD4, ODF2L, ZNF83, SFT2D2, ZBTB8B, TMEM45A, ASB3, MAB21L3, PEX26, ZNF665, ATP6V0A2, ZNF554, HNRNPA1P54, CYB5R5, KCNB1, CCDC122, CFAP97D1, HYPK, WDR31, MYLK3, MIPOL1, METTL21A,
CYSLTR1, CNKSR3, ZNF766, INTU, AGO3, ABHD18, FAM241A, ZNF611, P2RX5-TAX1BP3, RP11-169L17.3, ZNF264, GPALPP1, CLN5, PXMP4, SAG, ZNF382, FSIP2, ZNF445, C15orf40, CFAP54, ASTN2, MDM4, SZT2, MORC4, RNF115,
ZNF726, RPAP2, HEMK1, SLC25A16, ZBTB8A, PGBD4, TYW5, CA5A, FAM227A, PPIP5K2, SHISA9, KYNU, CFLAR, ZNF470, TERB1, USP8, KPNA5, ZNF101, MTO1, KCNC4, ZNF791, TCF23, HTN1, OLA1P3, FAM221A,
ENOSF1, AC110926.4, PDE4DIP, WTIP, KIF6, GFOD2, TSPAN10, ZNF426, EYS, LIN28A, MLANA, PHACTR4, RAD51D, ZNF788P, ZNF844, SLC36A2, ORC4, RP11-586D19.1, DAPK2, NANOG, ZNF90, KLF8, TMEM116, CSPG4P12, SRGAP1,
ZNF419, NPHP3, ZNF224, NPFFR1, ATP9B, PLEKHA1, TMEM182, YWHAQP5, ADAM32, CTD-2521M24.4, POU5F2, KLRD1, CFAP74, ZNF283, PUS7L, RP11-10O17.1, FRRS1L, ZNF70, CYP4F8, AACS, USP33, DNAH7, CEP43, CCDC144A, KCNG4,
CBFA2T2, ZNF500, TTC7B, AL023806.1, SIRT5, MAP3K13, NFX1, SLC26A8, CEACAM22P, ZNF480, TRIM72, TMEM68, VPS53, XPNPEP3, RP11-15G8.1, SFXN2, LYRM7, UNC80, ZNF813, LRRC57, ZNF431, SMAD2, RP11-124L9.2, CACNA1A, CRX,
LDHAL6CP, TCTN1, RNF125, KIR3DX1, RP5-1000K24.2, FAM153CP, PKD1L2, GALR1, ZNF486, ZNF667, ASB18, MORN3, DENND2C, C5AR2, RP1L1, AC105339.1, TRIM73, WHAMMP3, ADGRD2, SLC7A14, ZNF549, ZNF829, C8orf34, RSKR, ZNF670-ZNF695,
ALPK1, AP4S1, MCF2L2, STK33, PLA2G2C, ASPA, RIPPLY3, SVOP, RP4-701O16.5, NME7, KCNK6, PTGR2, CCDC30, ZNF44, OR7D2, TLCD2, TEX9, ZNF169, ZNF713, SEC14L6, L3MBTL4, FGF13, SBF2, THAP6, GRAMD4P3,
INTS6, PCDHA4, AP006285.1, AP006285.2, DNAL1, OPA3, HERC4, TRUB2, PEAK1, ARL10, EFCAB6, ZNF268, MAVS, SLC47A1, ZNF493, CCL16, IPO5P1, AS3MT, C2orf92, IRGQ, CACNG8, ZNF280D, CTC-539A10.7, ZNF660, RHD,
PCDHGA8, PARP15, SLC19A3, ZFP30, DPY19L3, SOD2, TRIM41, SLC19A4P, AC017081.1, AC017081.3, CLN3, ZNF583, FAM74A4, ZNF37BP, KCNJ6, RP11-570L14.1, TOGARAM2, PDP2, VWA5B1, CYP1A2, NKAP, PRDM5, PCDHGA6, LCLAT1, CTB-167G5.6
